Transcription factor: ZNF256 (zinc finger protein 256)
Species: Homo sapiens
Database: ChEA3 tissue library, breast
Content: genes co-expressed with the factor in samples of this tissue

Co-expressed genes (300):
ST13P5, AC138647.1, RP11-350G8.4, RP11-451O13.1, RP11-467J12.2, AC114755.4, CLK4, DNM1P49, RP11-260N14.1, RP11-347C12.8, RP11-435I10.6, MTCO3P41, AC009500.2, PPIAP19, OR7E1P, RP11-335E14.1, OR4F1P, RP11-431K24.2, RGP1, SIGLEC18P, RP13-34L8.7, CSPG4P5, RP11-241I20.1, FEN1P1, SUB1P2,
RADIL, OR10A2, RP11-645C24.4, CTC-431G16.3, YWHABP1, IFNNP, RP11-57A19.4, ALG1L13P, LMAN1L, TRBV22-1, RP11-2L13.1, AC012362.3, OR52P2P, OR7E15P, RP11-810P12.1, DDX18P6, TUBB2B, HMGB3P19, HLA-DPA3, DUSP5P2, AL022344.2, GFY, CTD-2197M16.1, PGA4, WFDC13,
RP11-471B18.1, RP11-126F18.2, PCNAP1, RP3-384D21.2, CYP4F24P, RP5-965K10.3, MTATP6P21, SNRPGP3, MARK2P13, RPL26P34, PANX3, RPSAP17, CHCHD4P3, OR9I2P, RP11-121C6.4, RP11-146P2.1, CEACAMP11, NRBF2P4, OR2L3, RP11-353J17.3, CYP4A26P, AP000436.4, MTCO3P35, HNRNPCL3, LL22NC03-84E4.13,
RPL21P112, RP11-822E23.4, RYR1, AC013442.1, RPL22P19, NOS2P1, GSTM4, CUL1P1, TRIM50, IGHVII-26-2, KLF17P2, DUX4L7, GOLM2P1, ZNF426, KCNQ2, IGLV3-26, RP11-547L9.1, IGLV3-13, RP11-19P22.6, WBP1LP10, RP11-560L11.1, MTATP6P22, OR5D16, ENPP7P13, USP17L27,
USP17L28, USP17L29, USP17L30, PDE6C, CHCHD2P5, CHRND, CTD-2007F2.1, RPL29P30, MIOXP1, SCP2D1, RPS6P23, CNOT4P1, ZNF343, RPS2P2, RPL31P47, KRT8P13, BANF2, RP11-407N8.4, FTLP5, FAM86B3P, RP13-75G22.1, RP11-666O2.1, RP11-325P15.1, OTOL1, BSNDP4,
CST11, FBXO31, RP11-822E23.5, RP11-1114A5.6, USP17L24, USP17L25, USP17L26, RP11-378I6.2, CH17-8C20.4, TIMM21, HIPK4, RLBP1, BIN1, RP5-1053E7.3, FSCB, OR2N1P, TPTE2P3, DEFB107A, ISCU, RP11-643N23.1, RP11-72M10.8, ADAM6, RP11-347J14.4, RP11-697E2.12, OR5B19P,
FOXN3P1, OR7E105P, RP11-395M19.1, TTLL2, OR10AC1, RP11-885B4.2, RP11-736K12.1, NELFA, AC026369.1, TMEM114, RASSF5, RPSAP62, CH17-333M13.1, PIGZ, RP11-174F8.1, DUX4L20, DUX4L22, DUX4L23, DUX4L24, RP11-274J7.3, KRT18P2, PGA3, LHX3, OR11H6, PGLYRP4,
WFDC10A, RP11-153M7.1, RPL4P1, SLC16A1P1, FAM90A17, ZNF557, HNRNPA1P17, IFNL4P1, DEFB107B, GFRA4, CYP3A51P, RP11-462H3.2, RP11-19P22.2, NUBP1, TAS2R42, MTND6P6, RP11-51L5.4, NPAP1P2, OR4N1P, AC006466.5, GS1-111G14.1, DSTNP2, KIF2B, RP11-810K23.6, MTND5P25,
CTD-2206N4.4, RP11-16O13.1, RP11-1109M24.15, HS3ST6, CD5, IGHVIII-26-1, HTR1D, TACR3, AC079776.4, ZNF707, RPSAP63, LEUTX, RP1-43O17.2, TATDN3, OR52E6, AP000654.5, FOXN4, UBTFL1, OR4C12, NPAS1, TAS2R5, NAALADL1, KIAA1755, TLX1, RP11-420A21.1,
OR4X2, ZNF454, TRIM34, CEACAMP10, CYP3A7-CYP3A51P, CSPG4P4Y, CSPG4P3Y, MTCO3P45, RP13-580B18.1, AC012454.4, RP11-627D16.2, COQ8A, GSC, KCNS2, TPK1, POMGNT2, AC092642.1, UNCX, SPNS2, RP11-15B24.3, SLC2A7, OR4K14, OR4A16, GJB3, HSD11B2,
LRTM2, RFPL4AP1, ZPR1P1, SPN, AC005351.1, MRPS18AP1, KCNJ9, HAUS4P1, FKBP6, KRTAP10-7, RNF112, STK11IP, ARNT2, SULT4A1, ZNF230, C1QL2, TMPRSS11BNL, ATP6V0D1, PPATP1, RPL13AP17, CH17-164J11.1, RP11-566K19.5, RP11-15J10.8, DNM1P34, MLIP,
ARL2BPP3, GDF3, VRTN, LRRC37A7P, RP11-104C4.2, RP5-828K20.1, RP11-267N12.2, AC005682.6, IL22, RP11-257I8.1, RP11-443I9.1, OR51H1, REC114, CCND3P1, RPS6P7, RP11-692C23.1, GOLGA8R, KIRREL3, HHIPL1, SFTPB, ELOA2, ATP5MC1P6, SPRR4, AC105339.1, IFT20
